Organism: Homo sapiens
Source: Harmonizome dataset Pathway Commons Protein-Protein Interactions
Set type: interacting protein
Association: protein-protein associations from low-throughput or high-throughput protein-protein interaction data
Measurement: association by data aggregation

Genes (98):
FGF5 NCKAP1 TXK SYK FGF10 FGFR3 FGF20 TRIM24 FGF2 BRK1 FGF1 FGF9 MYO18A FGF22 TEC PDPK1 CPSF6 CNTRL ULBP1 BAIAP2 PLCG2 PLCG1 IGHG3 FGF19 ZMYM2
GAB1 CD86 FGF8 FGF4 MICA GRAP2 CYFIP2 BTK IGLC3 AKT1 LCP2 LAT2 IGLC6 VAV1 RAE1 CD3G IGHG1 FCGR1A LCK ABI2 AKT2 VAV2 RAET1G AKT3 IGHG4
MICB IGLC2 IGKV1-5 CEP43 ITK FGF6 CD247 RAET1E FGF7 CD80 CUX1 FGFR2 WASF1 IGKV4-1 SOS1 BCR FGFR1 LRRFIP1 GAB2 WASF2 GRB2 ABI1 LAT FGFR4 KLB
VAV3 FGF3 FCGR3A FGF18 FGF23 FGF16 KL FCGR2A ULBP2 IGKC IGHG2 WASF3 ULBP3 FYN TYROBP IGLC1 RHOA FGF17 SHC1 CD28 HCST RAC1 FGFR1OP2

Set: KLRK1
killer cell lectin-like receptor subfamily K, member 1. Natural killer (NK) cells are lymphocytes that can mediate lysis of certain tumor cells and virus-infected cells without previous activation. They can also regulate specific humoral and cell-mediated immunity. NK cells preferentially express several calcium-dependent (C-type) lectins, which have been implicated in the regulation of NK cell function. The NKG2 gene family is located within the NK complex, a region that contains several C-type lectin genes preferentially expressed in NK cells. This gene encodes a member of the NKG2 family. The encoded transmembrane protein is characterized by a type II membrane orientation (has an extracellular C terminus) and the presence of a C-type lectin domain. It binds to a diverse family of ligands that include MHC class I chain-related A and B proteins and UL-16 binding proteins, where ligand-receptor interactions can result in the activation of NK and T cells. The surface expression of these ligands is important for the recognition of stressed cells by the immune system, and thus this protein and its ligands are therapeutic targets for the treatment of immune diseases and cancers. Read-through transcription exists between this gene and the upstream KLRC4 (killer cell lectin-like receptor subfamily C, member 4) family member in the same cluster. [provided by RefSeq, Dec 2010] (NCBI Entrez Gene Database, 22914)
Link: http://www.ncbi.nlm.nih.gov/gene/22914
